Set: Golgi organization
Organism: Homo sapiens
Source: Harmonizome dataset GO Biological Process Annotations 2023
Set type: biological process
Association: gene-biological process associations from curated gene annotations
Measurement: association by literature curation
A process that is carried out at the cellular level which results in the assembly, arrangement of constituent parts, or disassembly of the Golgi apparatus. (Gene Ontology, GO_0007030)
Link: http://amigo.geneontology.org/amigo/term/GO_0007030

Genes (131):
- ARFGEF1 (ARF guanine nucleotide exchange factor 1)
- ARHGAP21 (Rho GTPase activating protein 21)
- ARHGEF7 (Rho guanine nucleotide exchange factor 7)
- ARL1 (ARF like GTPase 1)
- ATL2 (atlastin GTPase 2)
- ATL3 (atlastin GTPase 3)
- ATP8B1 (ATPase phospholipid transporting 8B1)
- ATP8B2 (ATPase phospholipid transporting 8B2)
- ATP8B3 (ATPase phospholipid transporting 8B3)
- ATP8B4 (ATPase phospholipid transporting 8B4 (putative))
- BAG5 (BAG cochaperone 5)
- BCAS3 (BCAS3 microtubule associated cell migration factor)
- BET1 (Bet1 golgi vesicular membrane trafficking protein)
- BLZF1 (basic leucine zipper nuclear factor 1)
- CDC42 (cell division cycle 42)
- CDK1 (cyclin dependent kinase 1)
- CLASP1 (cytoplasmic linker associated protein 1)
- CLASP2 (cytoplasmic linker associated protein 2)
- COG1 (component of oligomeric golgi complex 1)
- COG2 (component of oligomeric golgi complex 2)
- COG3 (component of oligomeric golgi complex 3)
- COG4 (component of oligomeric golgi complex 4)
- COG5 (component of oligomeric golgi complex 5)
- COG6 (component of oligomeric golgi complex 6)
- COG7 (component of oligomeric golgi complex 7)
- COG8 (component of oligomeric golgi complex 8)
- CSNK1A1 (casein kinase 1 alpha 1)
- CSNK1D (casein kinase 1 delta)
- CUL7 (cullin 7)
- DYM (dymeclin)
- DYNC2H1 (dynein cytoplasmic 2 heavy chain 1)
- FAM174B (family with sequence similarity 174 member B)
- FBXW8 (F-box and WD repeat domain containing 8)
- FHDC1 (FH2 domain containing 1)
- GAK (cyclin G associated kinase)
- GARIN4 (golgi associated RAB2 interactor family member 4)
- GBF1 (golgi brefeldin A resistant guanine nucleotide exchange factor 1)
- GCC2 (GRIP and coiled-coil domain containing 2)
- GOLGA2 (golgin A2)
- GOLGA5 (golgin A5)
- GOLGA6A (golgin A6 family member A)
- GOLGA6B (golgin A6 family member B)
- GOLGA6C (golgin A6 family member C)
- GOLGA8A (golgin A8 family member A)
- GOLGA8CP (golgin A8 family member C, pseudogene)
- GOLGA8DP (golgin A8 family member D, pseudogene)
- GOLGA8G (golgin A8 family member G)
- GOLGA8H (golgin A8 family member H)
- GOLGA8IP (golgin A8 family member I, pseudogene)
- GOLGA8J (golgin A8 family member J)
- GOLGA8K (golgin A8 family member K)
- GOLGA8M (golgin A8 family member M)
- GOLGA8N (golgin A8 family member N)
- GOLGA8O (golgin A8 family member O)
- GOLGA8Q (golgin A8 family member Q)
- GOLGA8S (golgin A8 family member S)
- GOLGA8T (golgin A8 family member T)
- GOLGB1 (golgin B1)
- GOLPH3 (golgi phosphoprotein 3)
- GOLPH3L (golgi phosphoprotein 3 like)
- GORASP1 (golgi reassembly stacking protein 1)
- GORASP2 (golgi reassembly stacking protein 2)
- HACE1 (HECT domain and ankyrin repeat containing E3 ubiquitin protein ligase 1)
- HTT (huntingtin)
- LMAN1 (lectin, mannose binding 1)
- LRRK2 (leucine rich repeat kinase 2)
- LYSMD3 (LysM domain containing 3)
- MYO18A (myosin XVIIIA)
- NPLOC4 (NPL4 homolog, ubiquitin recognition factor)
- NSFL1C (NSFL1 cofactor)
- OBSL1 (obscurin like cytoskeletal adaptor 1)
- OPTN (optineurin)
- PDCD10 (programmed cell death 10)
- PI4K2A (phosphatidylinositol 4-kinase type 2 alpha)
- PI4K2B (phosphatidylinositol 4-kinase type 2 beta)
- PLEKHM2 (pleckstrin homology and RUN domain containing M2)
- PLK3 (polo like kinase 3)
- PRKD1 (protein kinase D1)
- PRMT5 (protein arginine methyltransferase 5)
- RAB1A (RAB1A, member RAS oncogene family)
- RAB1B (RAB1B, member RAS oncogene family)
- RAB29 (RAB29, member RAS oncogene family)
- RAB2A (RAB2A, member RAS oncogene family)
- RAB2B (RAB2B, member RAS oncogene family)
- RAB30 (RAB30, member RAS oncogene family)
- RAB43 (RAB43, member RAS oncogene family)
- RAB6B (RAB6B, member RAS oncogene family)
- RAB8A (RAB8A, member RAS oncogene family)
- SEC16A (SEC16 homolog A, endoplasmic reticulum export factor)
- SEC16B (SEC16 homolog B, endoplasmic reticulum export factor)
- SEC22B (SEC22 homolog B, vesicle trafficking protein)
- SEC23IP (SEC23 interacting protein)
- SPTBN5 (spectrin beta, non-erythrocytic 5)
- STK25 (serine/threonine kinase 25)
- STX17 (syntaxin 17)
- STX5 (syntaxin 5)
- SURF4 (surfeit 4)
- SYNE1 (spectrin repeat containing nuclear envelope protein 1)
- TANGO2 (transport and golgi organization 2 homolog)
- TBC1D20 (TBC1 domain family member 20)
- TJAP1 (tight junction associated protein 1)
- TMED1 (transmembrane p24 trafficking protein 1)
- TMED10 (transmembrane p24 trafficking protein 10)
- TMED2 (transmembrane p24 trafficking protein 2)
- TMED3 (transmembrane p24 trafficking protein 3)
- TMED4 (transmembrane p24 trafficking protein 4)
- TMED5 (transmembrane p24 trafficking protein 5)
- TMED6 (transmembrane p24 trafficking protein 6)
- TMED7 (transmembrane p24 trafficking protein 7)
- TMED9 (transmembrane p24 trafficking protein 9)
- TRAPPC11 (trafficking protein particle complex subunit 11)
- TRAPPC12 (trafficking protein particle complex subunit 12)
- TRAPPC8 (trafficking protein particle complex subunit 8)
- TRIP11 (thyroid hormone receptor interactor 11)
- UBXN2A (UBX domain protein 2A)
- UBXN2B (UBX domain protein 2B)
- USP6NL (USP6 N-terminal like)
- VCPIP1 (valosin containing protein interacting protein 1)
- VMP1 (vacuole membrane protein 1)
- VPS13B (vacuolar protein sorting 13 homolog B)
- VPS51 (VPS51 subunit of GARP complex)
- VRK1 (VRK serine/threonine kinase 1)
- VTI1A (vesicle transport through interaction with t-SNAREs 1A)
- VTI1B (vesicle transport through interaction with t-SNAREs 1B)
- YIPF4 (Yip1 domain family member 4)
- YIPF5 (Yip1 domain family member 5)
- YIPF7 (Yip1 domain family member 7)
- YWHAZ (tyrosine 3-monooxygenase/tryptophan 5-monooxygenase activation protein zeta)
- ZFP69B (ZFP69 zinc finger protein B)
- ZNF501 (zinc finger protein 501)
- ZW10 (zw10 kinetochore protein)
